Organism: Mus musculus
Source: Gene Ontology annotations
Aspect: molecular function
Evidence codes: EXP inferred from experiment; IEA electronic annotation; ISO sequence orthology; ISS sequence or structural similarity

Genes annotated directly (5):
- Slc38a2 (solute carrier family 38, member 2): enables, ISS; ISO
- Slc38a1 (solute carrier family 38, member 1): enables, ISS; ISO
- Slc38a4 (solute carrier family 38, member 4): enables, ISS; ISO
- Slc6a15 (solute carrier family 6 (neurotransmitter transporter), member 15): enables, EXP PMID:16185194; ISO
- Slc38a7 (solute carrier family 38, member 7): enables, ISS; IEA; ISO

GO term: L-asparagine:sodium symporter activity
Enables the transfer of a solute or solutes from one side of a membrane to the other according to the reaction: L-asparagine(out) + Na+(out) = L-asparagine(in) + Na+(in).
Identifier: GO:0140901
Synonyms: asparagine:sodium symporter activity; sodium:asparagine symporter activity; sodium:L-asparagine symporter activity
Parent terms: is a neutral L-amino acid:sodium symporter activity; is a L-asparagine transmembrane transporter activity; is a alanine:sodium symporter activity
